Pituitary acth hypersecretion
Homo sapiens, miEAA, MNDR precursor

microRNAs (6):
- hsa-mir-15a
- hsa-mir-145
- hsa-mir-141
- hsa-mir-21
- hsa-mir-143
- hsa-mir-150
